# regulation of microtubule cytoskeleton organization (GO:0070507)

Organism: Homo sapiens
Source: miEAA, GO Annotations indirect mature

microRNAs (773):
hsa-miR-4511, hsa-miR-195-3p, hsa-miR-4709-3p, hsa-miR-603, hsa-miR-6894-3p, hsa-miR-664b-3p, hsa-miR-18a-3p, hsa-miR-548ay-5p, hsa-miR-4483, hsa-miR-4739, hsa-miR-561-3p, hsa-miR-1275, hsa-miR-6502-3p, hsa-miR-3202, hsa-miR-3150a-3p, hsa-miR-192-5p, hsa-miR-3622b-3p, hsa-miR-4524b-5p, hsa-miR-1245b-5p, hsa-miR-1301-3p, hsa-miR-3119, hsa-miR-548k, hsa-miR-3184-3p, hsa-miR-510-3p, hsa-miR-1913,
hsa-miR-6787-3p, hsa-miR-374b-3p, hsa-miR-6790-3p, hsa-miR-4306, hsa-miR-5580-3p, hsa-miR-6736-5p, hsa-miR-9-5p, hsa-miR-549a-3p, hsa-miR-548d-5p, hsa-miR-579-3p, hsa-miR-3173-5p, hsa-miR-34c-5p, hsa-miR-129-5p, hsa-miR-7154-5p, hsa-miR-6832-5p, hsa-miR-450a-2-3p, hsa-miR-6871-3p, hsa-miR-6829-3p, hsa-miR-342-3p, hsa-miR-3657, hsa-miR-378a-5p, hsa-miR-202-5p, hsa-miR-6746-5p, hsa-miR-625-5p, hsa-miR-4728-5p,
hsa-miR-4287, hsa-miR-939-5p, hsa-miR-320a-3p, hsa-miR-4525, hsa-miR-6778-3p, hsa-miR-1185-1-3p, hsa-miR-7856-5p, hsa-miR-98-3p, hsa-miR-3613-5p, hsa-miR-548ab, hsa-miR-4271, hsa-miR-106a-5p, hsa-miR-302a-3p, hsa-miR-6773-3p, hsa-miR-148b-3p, hsa-miR-3941, hsa-miR-876-5p, hsa-miR-6810-5p, hsa-miR-194-5p, hsa-miR-4649-5p, hsa-miR-369-3p, hsa-miR-193b-5p, hsa-miR-302b-3p, hsa-miR-126-5p, hsa-miR-216a-5p,
hsa-miR-6763-5p, hsa-miR-519a-5p, hsa-miR-301a-3p, hsa-miR-455-3p, hsa-miR-511-3p, hsa-miR-18a-5p, hsa-miR-1-3p, hsa-miR-3690, hsa-miR-466, hsa-miR-1909-3p, hsa-miR-1250-3p, hsa-miR-301b-3p, hsa-miR-526b-3p, hsa-miR-744-5p, hsa-miR-548t-5p, hsa-miR-4789-5p, hsa-miR-760, hsa-miR-548z, hsa-miR-4753-3p, hsa-miR-181a-2-3p, hsa-miR-6846-5p, hsa-miR-4662a-5p, hsa-miR-4693-5p, hsa-miR-548aw, hsa-miR-520c-5p,
hsa-miR-371a-5p, hsa-miR-142-3p, hsa-miR-138-1-3p, hsa-miR-6879-5p, hsa-miR-204-5p, hsa-miR-519c-3p, hsa-miR-6765-5p, hsa-miR-6722-3p, hsa-miR-452-5p, hsa-miR-346, hsa-miR-518d-5p, hsa-miR-6499-3p, hsa-miR-223-5p, hsa-miR-5006-3p, hsa-miR-6774-5p, hsa-miR-27b-3p, hsa-miR-1293, hsa-miR-98-5p, hsa-miR-6864-3p, hsa-miR-6083, hsa-miR-1303, hsa-miR-942-5p, hsa-miR-5693, hsa-miR-4769-5p, hsa-miR-377-3p,
hsa-miR-215-3p, hsa-miR-92b-3p, hsa-miR-3133, hsa-miR-154-3p, hsa-miR-6794-3p, hsa-miR-4798-3p, hsa-miR-6856-3p, hsa-miR-5696, hsa-miR-30b-5p, hsa-miR-1255b-5p, hsa-miR-130a-3p, hsa-miR-7157-5p, hsa-miR-1283, hsa-miR-4804-3p, hsa-miR-4284, hsa-miR-520c-3p, hsa-miR-4310, hsa-miR-424-5p, hsa-miR-769-5p, hsa-miR-552-3p, hsa-miR-548h-3p, hsa-miR-135a-5p, hsa-miR-6776-5p, hsa-miR-205-5p, hsa-miR-4755-5p,
hsa-miR-5000-3p, hsa-miR-4432, hsa-miR-3197, hsa-miR-496, hsa-miR-8064, hsa-miR-7703, hsa-miR-4456, hsa-miR-4771, hsa-miR-548ac, hsa-miR-124-5p, hsa-miR-19a-3p, hsa-miR-548b-5p, hsa-miR-4789-3p, hsa-miR-30a-5p, hsa-miR-6873-3p, hsa-miR-654-5p, hsa-miR-4725-3p, hsa-miR-5692b, hsa-miR-4436b-3p, hsa-miR-518f-5p, hsa-miR-1255a, hsa-miR-300, hsa-miR-5589-5p, hsa-miR-4793-5p, hsa-miR-181a-3p,
hsa-miR-6821-3p, hsa-miR-6847-3p, hsa-miR-4263, hsa-miR-146b-3p, hsa-miR-2276-3p, hsa-miR-8060, hsa-miR-106b-5p, hsa-miR-4701-3p, hsa-miR-548c-5p, hsa-miR-3142, hsa-miR-34a-5p, hsa-miR-22-3p, hsa-miR-4753-5p, hsa-miR-197-5p, hsa-miR-510-5p, hsa-miR-578, hsa-miR-639, hsa-miR-5001-3p, hsa-miR-6769a-5p, hsa-miR-6887-5p, hsa-miR-559, hsa-miR-6726-5p, hsa-miR-3177-5p, hsa-miR-6826-3p, hsa-miR-4691-5p,
hsa-miR-6749-3p, hsa-miR-6504-3p, hsa-miR-329-3p, hsa-miR-5585-3p, hsa-miR-1244, hsa-miR-4797-5p, hsa-miR-6827-5p, hsa-miR-15b-5p, hsa-miR-624-3p, hsa-miR-548aj-5p, hsa-miR-4723-5p, hsa-miR-1343-5p, hsa-miR-1265, hsa-miR-338-3p, hsa-miR-219b-3p, hsa-miR-190a-3p, hsa-miR-5690, hsa-miR-33a-3p, hsa-miR-6838-5p, hsa-miR-4757-5p, hsa-miR-7843-5p, hsa-miR-128-3p, hsa-miR-6752-3p, hsa-miR-4698, hsa-miR-922,
hsa-miR-6848-5p, hsa-miR-1179, hsa-miR-4635, hsa-miR-4793-3p, hsa-miR-182-5p, hsa-miR-4657, hsa-miR-548aq-5p, hsa-miR-3145-3p, hsa-miR-2355-5p, hsa-miR-3162-3p, hsa-miR-373-3p, hsa-miR-520d-3p, hsa-miR-374c-5p, hsa-miR-4433b-3p, hsa-miR-6853-3p, hsa-miR-3680-5p, hsa-miR-7849-3p, hsa-miR-3929, hsa-miR-665, hsa-miR-144-3p, hsa-miR-508-5p, hsa-miR-4649-3p, hsa-miR-548ai, hsa-miR-4731-5p, hsa-miR-661,
hsa-miR-655-3p, hsa-miR-4772-3p, hsa-miR-5093, hsa-miR-6867-3p, hsa-miR-2467-3p, hsa-miR-126-3p, hsa-miR-7110-3p, hsa-miR-27a-3p, hsa-miR-570-5p, hsa-miR-3157-3p, hsa-miR-7113-3p, hsa-miR-671-5p, hsa-miR-6799-3p, hsa-miR-4457, hsa-miR-659-5p, hsa-miR-4489, hsa-miR-4795-5p, hsa-miR-4301, hsa-miR-548j-5p, hsa-miR-6747-3p, hsa-miR-518a-5p, hsa-miR-4654, hsa-miR-6125, hsa-miR-6808-5p, hsa-miR-1185-2-3p,
hsa-miR-6503-5p, hsa-miR-4524a-5p, hsa-miR-6744-3p, hsa-miR-5003-5p, hsa-miR-4761-5p, hsa-miR-4486, hsa-miR-501-5p, hsa-miR-4477b, hsa-miR-1229-5p, hsa-miR-372-5p, hsa-miR-432-5p, hsa-miR-6807-5p, hsa-miR-7154-3p, hsa-miR-4748, hsa-miR-4781-3p, hsa-miR-20b-5p, hsa-miR-3916, hsa-miR-1321, hsa-miR-371b-5p, hsa-miR-500a-5p, hsa-miR-520h, hsa-miR-519d-3p, hsa-miR-362-3p, hsa-miR-149-5p, hsa-miR-7111-5p,
hsa-miR-4632-5p, hsa-miR-524-5p, hsa-miR-124-3p, hsa-miR-4643, hsa-miR-1226-3p, hsa-miR-384, hsa-miR-4441, hsa-miR-548v, hsa-miR-495-5p, hsa-miR-548b-3p, hsa-miR-526a-5p, hsa-miR-6741-5p, hsa-miR-7160-5p, hsa-miR-26b-3p, hsa-miR-8069, hsa-miR-490-5p, hsa-miR-216a-3p, hsa-miR-6720-5p, hsa-miR-670-3p, hsa-miR-6804-3p, hsa-miR-3679-3p, hsa-miR-4528, hsa-miR-6734-3p, hsa-miR-548c-3p, hsa-miR-425-5p,
hsa-miR-676-5p, hsa-miR-3908, hsa-miR-8085, hsa-miR-2682-3p, hsa-miR-211-3p, hsa-miR-548au-5p, hsa-miR-218-5p, hsa-miR-6090, hsa-miR-4720-3p, hsa-miR-6886-3p, hsa-miR-4700-3p, hsa-miR-195-5p, hsa-miR-1205, hsa-miR-1193, hsa-miR-1233-5p, hsa-miR-675-3p, hsa-miR-520g-3p, hsa-miR-1228-3p, hsa-miR-200a-3p, hsa-miR-3117-5p, hsa-miR-4763-5p, hsa-miR-548x-5p, hsa-miR-4777-5p, hsa-miR-512-3p, hsa-miR-1324,
hsa-miR-383-3p, hsa-miR-7515, hsa-miR-500b-5p, hsa-miR-4799-5p, hsa-miR-5692c, hsa-miR-891b, hsa-miR-4312, hsa-miR-130b-3p, hsa-miR-8063, hsa-miR-6785-5p, hsa-miR-4465, hsa-miR-7976, hsa-miR-3677-5p, hsa-miR-142-5p, hsa-miR-30c-5p, hsa-miR-6768-5p, hsa-miR-541-3p, hsa-miR-132-3p, hsa-miR-4446-5p, hsa-miR-517c-3p, hsa-miR-4329, hsa-miR-616-5p, hsa-miR-6833-3p, hsa-miR-4638-3p, hsa-miR-6842-5p,
hsa-miR-7151-3p, hsa-miR-548l, hsa-miR-1206, hsa-miR-19b-3p, hsa-miR-5698, hsa-miR-3065-3p, hsa-miR-324-3p, hsa-miR-141-3p, hsa-miR-29a-5p, hsa-miR-7106-5p, hsa-miR-548as-5p, hsa-miR-6752-5p, hsa-miR-4252, hsa-miR-3692-3p, hsa-miR-299-3p, hsa-miR-6512-3p, hsa-miR-6887-3p, hsa-miR-1290, hsa-miR-320e, hsa-miR-485-5p, hsa-miR-4644, hsa-miR-1264, hsa-miR-4475, hsa-miR-4436a, hsa-miR-26a-1-3p,
hsa-miR-646, hsa-miR-548ar-5p, hsa-miR-4685-3p, hsa-miR-548n, hsa-miR-454-3p, hsa-miR-519c-5p, hsa-miR-6852-5p, hsa-miR-548s, hsa-miR-548ak, hsa-miR-3672, hsa-let-7b-5p, hsa-miR-6740-3p, hsa-let-7f-2-3p, hsa-miR-527, hsa-miR-4751, hsa-miR-143-5p, hsa-miR-520a-5p, hsa-miR-186-5p, hsa-miR-328-5p, hsa-miR-7110-5p, hsa-miR-3938, hsa-miR-877-3p, hsa-miR-582-5p, hsa-miR-628-5p, hsa-miR-874-3p,
hsa-miR-6745, hsa-miR-584-3p, hsa-miR-4487, hsa-miR-619-5p, hsa-miR-20a-5p, hsa-miR-135b-5p, hsa-miR-6880-5p, hsa-miR-4270, hsa-miR-6825-5p, hsa-miR-24-3p, hsa-miR-6832-3p, hsa-miR-7151-5p, hsa-miR-497-5p, hsa-miR-541-5p, hsa-miR-519b-5p, hsa-miR-6833-5p, hsa-miR-2114-5p, hsa-miR-576-5p, hsa-miR-1277-5p, hsa-miR-7975, hsa-miR-1297, hsa-miR-512-5p, hsa-miR-4735-3p, hsa-miR-6754-5p, hsa-miR-4761-3p,
hsa-miR-6870-5p, hsa-miR-29c-3p, hsa-miR-4533, hsa-miR-92a-3p, hsa-miR-4743-5p, hsa-miR-4722-5p, hsa-miR-504-5p, hsa-miR-652-3p, hsa-miR-526b-5p, hsa-miR-3667-3p, hsa-miR-6845-3p, hsa-miR-7977, hsa-miR-1915-5p, hsa-miR-8065, hsa-miR-3166, hsa-miR-8072, hsa-miR-938, hsa-miR-6786-5p, hsa-miR-6781-3p, hsa-miR-4672, hsa-miR-627-3p, hsa-miR-3960, hsa-miR-1238-3p, hsa-miR-4286, hsa-miR-6838-3p,
hsa-miR-548am-5p, hsa-miR-548w, hsa-miR-548ad-5p, hsa-miR-4282, hsa-miR-454-5p, hsa-miR-4324, hsa-miR-6811-3p, hsa-miR-3622a-3p, hsa-miR-548d-3p, hsa-miR-8055, hsa-miR-3685, hsa-miR-6766-5p, hsa-miR-190a-5p, hsa-miR-6735-5p, hsa-miR-605-5p, hsa-miR-1468-3p, hsa-miR-21-3p, hsa-miR-6751-5p, hsa-miR-6791-3p, hsa-miR-145-5p, hsa-miR-16-2-3p, hsa-miR-211-5p, hsa-miR-367-3p, hsa-miR-4320, hsa-miR-1827,
hsa-miR-101-3p, hsa-miR-381-3p, hsa-miR-519a-3p, hsa-miR-29a-3p, hsa-miR-155-5p, hsa-miR-409-3p, hsa-miR-4469, hsa-miR-25-3p, hsa-miR-374a-5p, hsa-miR-2392, hsa-miR-4464, hsa-miR-1236-3p, hsa-miR-548i, hsa-miR-26a-5p, hsa-miR-607, hsa-miR-6768-3p, hsa-miR-4665-5p, hsa-miR-93-5p, hsa-miR-637, hsa-miR-503-5p, hsa-miR-6731-5p, hsa-miR-520b-3p, hsa-miR-548az-5p, hsa-miR-6795-3p, hsa-miR-6837-3p,
hsa-miR-411-5p, hsa-miR-548bb-3p, hsa-miR-152-3p, hsa-miR-499a-5p, hsa-miR-4701-5p, hsa-miR-920, hsa-miR-6792-3p, hsa-miR-4699-3p, hsa-miR-3156-3p, hsa-miR-382-3p, hsa-miR-548a-5p, hsa-miR-3167, hsa-miR-548h-5p, hsa-miR-4684-5p, hsa-miR-4661-3p, hsa-miR-548o-5p, hsa-miR-6758-5p, hsa-miR-224-5p, hsa-miR-6756-5p, hsa-miR-6836-5p, hsa-miR-548av-5p, hsa-miR-92a-1-5p, hsa-miR-27b-5p, hsa-miR-129-1-3p, hsa-miR-297,
hsa-miR-4639-5p, hsa-miR-29b-3p, hsa-miR-766-3p, hsa-miR-3125, hsa-miR-4478, hsa-miR-4295, hsa-miR-6867-5p, hsa-miR-4766-3p, hsa-miR-548g-5p, hsa-miR-99b-3p, hsa-miR-8087, hsa-miR-137-3p, hsa-miR-4756-5p, hsa-miR-410-3p, hsa-miR-567, hsa-miR-7851-3p, hsa-miR-6856-5p, hsa-miR-3678-3p, hsa-miR-6893-5p, hsa-miR-3934-5p, hsa-miR-5589-3p, hsa-miR-615-3p, hsa-miR-483-5p, hsa-let-7a-3p, hsa-miR-640,
hsa-miR-6760-3p, hsa-miR-17-3p, hsa-miR-92a-2-5p, hsa-miR-3160-3p, hsa-miR-6132, hsa-miR-6715b-3p, hsa-miR-4433b-5p, hsa-miR-6835-5p, hsa-miR-6778-5p, hsa-miR-548p, hsa-miR-4476, hsa-miR-6859-5p, hsa-miR-362-5p, hsa-miR-99a-5p, hsa-miR-10a-3p, hsa-miR-6883-5p, hsa-miR-518e-5p, hsa-miR-634, hsa-miR-6771-5p, hsa-miR-363-5p, hsa-miR-764, hsa-miR-148a-3p, hsa-miR-335-3p, hsa-miR-5700, hsa-miR-376a-5p,
hsa-miR-3613-3p, hsa-miR-3927-5p, hsa-miR-5196-3p, hsa-miR-6069, hsa-miR-6729-5p, hsa-miR-199a-5p, hsa-miR-548f-5p, hsa-miR-505-3p, hsa-miR-4786-5p, hsa-miR-6823-5p, hsa-miR-4491, hsa-miR-8485, hsa-miR-6805-5p, hsa-miR-4796-3p, hsa-miR-451b, hsa-miR-588, hsa-miR-3606-3p, hsa-miR-8071, hsa-miR-7106-3p, hsa-miR-548ba, hsa-miR-4527, hsa-miR-146a-5p, hsa-miR-1305, hsa-miR-185-5p, hsa-miR-6849-3p,
hsa-miR-6730-3p, hsa-miR-4275, hsa-miR-6803-5p, hsa-miR-523-5p, hsa-miR-5010-5p, hsa-miR-584-5p, hsa-miR-7112-5p, hsa-miR-15a-5p, hsa-miR-302e, hsa-let-7f-1-3p, hsa-miR-1910-5p, hsa-miR-892c-3p, hsa-miR-519b-3p, hsa-miR-2110, hsa-miR-214-5p, hsa-miR-302c-3p, hsa-miR-765, hsa-miR-548ap-5p, hsa-miR-548bb-5p, hsa-miR-6884-3p, hsa-miR-3140-5p, hsa-miR-372-3p, hsa-miR-6892-5p, hsa-miR-498-5p, hsa-miR-6769b-5p,
hsa-miR-6506-5p, hsa-miR-548ae-5p, hsa-miR-6884-5p, hsa-miR-215-5p, hsa-miR-545-5p, hsa-miR-580-5p, hsa-miR-6809-5p, hsa-miR-33a-5p, hsa-miR-3688-3p, hsa-miR-5571-3p, hsa-miR-1273h-3p, hsa-miR-8054, hsa-miR-298, hsa-miR-548ag, hsa-miR-513a-3p, hsa-miR-122b-3p, hsa-miR-520d-5p, hsa-miR-1-5p, hsa-miR-940, hsa-miR-6857-5p, hsa-miR-1298-5p, hsa-miR-487a-3p, hsa-miR-5683, hsa-miR-3926, hsa-miR-3620-3p,
hsa-miR-6836-3p, hsa-miR-6795-5p, hsa-miR-525-5p, hsa-miR-125a-3p, hsa-miR-548as-3p, hsa-miR-6883-3p, hsa-miR-5591-5p, hsa-miR-3165, hsa-miR-188-3p, hsa-miR-30e-5p, hsa-miR-623, hsa-miR-4669, hsa-miR-197-3p, hsa-miR-548q, hsa-miR-363-3p, hsa-miR-335-5p, hsa-miR-4467, hsa-miR-5590-3p, hsa-miR-18b-5p, hsa-miR-513c-3p, hsa-miR-193b-3p, hsa-miR-4729, hsa-miR-4305, hsa-miR-6781-5p, hsa-miR-6715a-3p,
hsa-miR-522-5p, hsa-miR-3681-3p, hsa-miR-96-5p, hsa-miR-5011-5p, hsa-miR-153-5p, hsa-miR-203a-3p, hsa-miR-3132, hsa-miR-4300, hsa-miR-5089-5p, hsa-miR-26b-5p, hsa-miR-6507-3p, hsa-miR-183-5p, hsa-miR-520a-3p, hsa-miR-302d-3p, hsa-miR-506-3p, hsa-miR-1289, hsa-miR-3190-3p, hsa-miR-7844-5p, hsa-miR-374b-5p, hsa-miR-1183, hsa-miR-3666, hsa-miR-216b-5p, hsa-miR-4708-3p, hsa-miR-4530, hsa-miR-942-3p,
hsa-miR-548y, hsa-miR-6507-5p, hsa-miR-4639-3p, hsa-miR-1200, hsa-miR-99b-5p, hsa-miR-17-5p, hsa-miR-3149, hsa-miR-3175, hsa-miR-6780b-5p, hsa-miR-490-3p, hsa-miR-548e-5p, hsa-miR-296-3p, hsa-miR-30d-5p, hsa-miR-10b-5p, hsa-miR-181b-5p, hsa-miR-302c-5p, hsa-miR-191-5p, hsa-miR-4433a-5p, hsa-miR-5697, hsa-let-7b-3p, hsa-miR-520e-3p, hsa-miR-6840-3p, hsa-miR-130b-5p, hsa-miR-373-5p, hsa-miR-1246,
hsa-miR-3186-3p, hsa-miR-16-5p, hsa-miR-494-3p, hsa-miR-6874-5p, hsa-miR-4719, hsa-miR-2467-5p, hsa-miR-6514-3p, hsa-miR-144-5p, hsa-miR-409-5p, hsa-miR-32-5p, hsa-miR-4768-5p, hsa-miR-4676-3p, hsa-miR-548at-5p, hsa-miR-939-3p, hsa-miR-1262, hsa-miR-3658, hsa-miR-6817-3p, hsa-miR-4768-3p, hsa-miR-340-5p, hsa-miR-892c-5p, hsa-miR-149-3p, hsa-miR-6876-5p, hsa-miR-4428
